# AACAAAC

Organism: Mus musculus
Source: miEAA, miRBase Seed family mature

microRNAs (3):
mmu-miR-12200-5p, mmu-miR-1192, mmu-miR-495-3p
